# Tam, m2c-like, NA

Organism: Mus musculus
Source: singleCellBase
Tissue: NA

Markers, PMID 33301708 (7):
Adgre1, C1qc, Itgam, Mrc1, Pf4, Selenop, Xd163

Papers: Obesity Shapes Metabolism in the Tumor Microenvironment to Suppress Anti-Tumor Immunity
